# NONMMUG014624

Organism: Mus musculus
Source: miEAA, NPInter mature

microRNAs (2):
mmu-miR-3064-5p, mmu-miR-744-5p
